17483311-Table1a
Homo sapiens, Harmonizome dataset GeneSigDB Published Gene Signatures

Study: PMID:17483311
Link: http://genesigdb.org/genesigdb/signaturedetail.jsp?signatureId=17483311-Table1a
Set type: PubMedID
Association: gene-PubMedID associations by PubMedID of publication reporting gene signature
Measurement: association by data aggregation

Genes (12):
CHRNA1, COL9A3, EPHA4, FGFR3, NEDD4L, NELL2, PROM1, SIX1, SOCS6, SV2C, TLE1, ZNF516
